Organism: Xenopus tropicalis
Source: Gene Ontology annotations
Aspect: cellular component
Evidence codes: IBA biological aspect of ancestor; IEA electronic annotation

Genes annotated directly: located in, IEA | is active in, IBA (8):
- hip1 (huntingtin interacting protein 1)
- picalm (phosphatidylinositol binding clathrin assembly protein)
- picalml (phosphatidylinositol binding clathrin assembly protein like)
- clvs2 (clavesin 2)
- dennd1a (DENN domain containing 1A)
- snap91 (synaptosome associated protein 91kDa)
- hip1r (huntingtin interacting protein 1 related)
- clvs1 (clavesin 1)

Genes annotated directly: located in, IEA (19):
sh3bp4 tnk2l vps33a dnm1 dnm2 vps41 dennd1c vps11 pheta2 myo6 dennd1b gak tnk2 pik3c2a rab35 dnajc6 pheta1 rab35l heatr5b

Genes annotated directly: is active in, IBA (5):
- fcho2 (FCH and mu domain containing endocytic adaptor 2)
- hax1 (HCLS1 associated protein X-1)
- fcho1 (FFCH and mu domain containing endocytic adaptor 1)
- gas7 (growth arrest specific 7)
- gpr107 (G protein-coupled receptor 107)

Further genes annotated to more specific terms (51):
rab8b, rab27b, ap1g1, rab12, dbnl, aftph, rab8a, ap2a2, ap2m1, ap1g2, atp6v1d, rab13, rab23, inpp5f, atp6v0b, atp6v1h, atp6v0c, ap1s2, epn2, ap1m2, necap2, reep6, ap3b1, atp6v1b2, cltc,
clta, atp6ap2, cltcl1, gopc, rab37, rassf10, atp6v0a1, clint1, rab27a, lmbrd1, adcy8, ap1m1, slc18a3, ap3b2, ap2s1, ap1s3, ap1b1, cltb, necap1, ston1, ap1s1, spg21, epn3, ap2b1, synrg,
ap2a1

GO term: clathrin-coated vesicle
A vesicle with a coat formed of clathrin connected to the membrane via one of the clathrin adaptor complexes.
Identifier: GO:0030136
Parent terms: is a coated vesicle
Child terms with annotated genes: trans-Golgi network transport vesicle (27); clathrin-coated vesicle membrane (39); clathrin-coated endocytic vesicle (11)
